anions
Homo sapiens, Harmonizome dataset GeneRIF Biological Term Annotations

Set type: biological term
Association: gene-biological term associations from literature-supported statements describing functions of genes
Measurement: association by literature curation

Genes (20):
CFTR, SLC75A1, SLCO1B3, SERPINF1, SLC26A4, YWHAZ, NUAK2, ENO2, ABCC2, CLCN4, YWHAG, CLCN5, SLC22A12, GLRA1, PRKAA1, SLC26A6, EGR1, SLC17A3, BLVRA, SLCO1B1
